Set: PMC3102668-pone.0019774.s021.xls-LT5 Vs LT4-down Regulation-Pig Gene Symbol
Species: Homo sapiens
Database: Enrichr library Rummagene signatures
Study: PMC3102668
Set type: gene sets mined from supplementary tables of open-access papers
Resource: https://rummagene.com/

Labelled down (11):
MMP2, CPE, MMP14, AKR1B1, DCN, COL5A1, MAGED1, LDHB, RXRG, CA3, GUSB
